Organism: Homo sapiens
Source: Harmonizome dataset HMDB Metabolites of Enzymes
Set type: metabolite
Association: protein-metabolite associations by manual literature curation
Measurement: association by literature curation

Genes (34):
- APOA1 (apolipoprotein A1)
- APOA4 (apolipoprotein A4)
- APOA5 (apolipoprotein A5)
- APOB (apolipoprotein B)
- APOC3 (apolipoprotein C3)
- APOE (apolipoprotein E)
- CD36 (CD36 molecule (CD36 blood group))
- CEL (carboxyl ester lipase)
- CES1 (carboxylesterase 1)
- CETP (cholesteryl ester transfer protein)
- CPT1A (carnitine palmitoyltransferase 1A)
- CPT1B (carnitine palmitoyltransferase 1B)
- CPT2 (carnitine palmitoyltransferase 2)
- DGAT1 (diacylglycerol O-acyltransferase 1)
- DGAT2 (diacylglycerol O-acyltransferase 2)
- LIPA (lipase A, lysosomal acid type)
- LIPC (lipase C, hepatic type)
- LIPE (lipase E, hormone sensitive type)
- LIPF (lipase F, gastric type)
- LIPG (lipase G, endothelial type)
- LPL (lipoprotein lipase)
- MGLL (monoglyceride lipase)
- MOGAT1 (monoacylglycerol O-acyltransferase 1)
- MOGAT2 (monoacylglycerol O-acyltransferase 2)
- MOGAT3 (monoacylglycerol O-acyltransferase 3)
- MTTP (microsomal triglyceride transfer protein)
- P4HB (prolyl 4-hydroxylase subunit beta)
- PLB1 (phospholipase B1)
- PNLIP (pancreatic lipase)
- PNLIPRP1 (pancreatic lipase related protein 1)
- PNLIPRP2 (pancreatic lipase related protein 2 (gene/pseudogene))
- PNPLA3 (patatin like domain 3, 1-acylglycerol-3-phosphate O-acyltransferase)
- PNPLA4 (patatin like domain 4, phospholipase and triacylglycerol lipase)
- SLC27A1 (solute carrier family 27 member 1)

Gene set: TG(20:2n6/18:3(6Z,9Z,12Z)/22:5(7Z,10Z,13Z,16Z,19Z))
Link: http://www.hmdb.ca/metabolites/HMDB53482
